Organism: Homo sapiens
Source: Harmonizome dataset DisGeNET Gene-Disease Associations
Set type: disease
Association: gene-disease associations curated from genetic association studies
Measurement: genetic association by data aggregation from genome-wide association and other genetic association studies

Genes (109):
- KIR2DS1 (killer cell immunoglobulin like receptor, two Ig domains and short cytoplasmic tail 1)
- IL1B (interleukin 1 beta)
- GP6 (glycoprotein VI platelet)
- IRF4 (interferon regulatory factor 4)
- IL23A (interleukin 23 subunit alpha)
- RUNX1 (RUNX family transcription factor 1)
- HAVCR2 (hepatitis A virus cellular receptor 2)
- GP9 (glycoprotein IX platelet)
- IL4 (interleukin 4)
- SELP (selectin P)
- IL9 (interleukin 9)
- TLR4 (toll like receptor 4)
- NCAM1 (neural cell adhesion molecule 1)
- COMMD3-BMI1 (COMMD3-BMI1 readthrough)
- IL4R (interleukin 4 receptor)
- PTPN22 (protein tyrosine phosphatase non-receptor type 22)
- TBX21 (T-box transcription factor 21)
- KIR3DL2 (killer cell immunoglobulin like receptor, three Ig domains and long cytoplasmic tail 2)
- SYK (spleen associated tyrosine kinase)
- IFNG (interferon gamma)
- RNF112 (ring finger protein 112)
- HPSE (heparanase)
- FOXP3 (forkhead box P3)
- IL17F (interleukin 17F)
- TG (thyroglobulin)
- TNFSF4 (TNF superfamily member 4)
- BMI1 (BMI1 proto-oncogene, polycomb ring finger)
- FAS (Fas cell surface death receptor)
- PDCD1 (programmed cell death 1)
- IL37 (interleukin 37)
- FCGRT (Fc gamma receptor and transporter)
- FCGR2A (Fc gamma receptor IIa)
- RUNX3 (RUNX family transcription factor 3)
- NLRP3 (NLR family pyrin domain containing 3)
- IL11 (interleukin 11)
- IL6 (interleukin 6)
- TNF (tumor necrosis factor)
- HLA-DOA (major histocompatibility complex, class II, DO alpha)
- ITGA2B (integrin subunit alpha 2b)
- MBD4 (methyl-CpG binding domain 4, DNA glycosylase)
- GEM (GTP binding protein overexpressed in skeletal muscle)
- ANP32B (acidic nuclear phosphoprotein 32 family member B)
- TNFRSF4 (TNF receptor superfamily member 4)
- GP1BA (glycoprotein Ib platelet subunit alpha)
- CD44 (CD44 molecule (IN blood group))
- KRAS (KRas proto-oncogene, GTPase)
- IL2 (interleukin 2)
- MPL (MPL proto-oncogene, thrombopoietin receptor)
- CD72 (CD72 molecule)
- IDO1 (indoleamine 2,3-dioxygenase 1)
- TPO (thyroid peroxidase)
- CRP (C-reactive protein)
- F2RL3 (F2R like thrombin or trypsin receptor 3)
- IL33 (interleukin 33)
- FCGR1A (Fc gamma receptor Ia)
- TNFSF13 (TNF superfamily member 13)
- ITGB3 (integrin subunit beta 3)
- CXCL10 (C-X-C motif chemokine ligand 10)
- IL21 (interleukin 21)
- IL18 (interleukin 18)
- KIR3DL1 (killer cell immunoglobulin like receptor, three Ig domains and long cytoplasmic tail 1)
- CD40LG (CD40 ligand)
- PTGS1 (prostaglandin-endoperoxide synthase 1)
- TNFSF13B (TNF superfamily member 13b)
- THPO (thrombopoietin)
- CTLA4 (cytotoxic T-lymphocyte associated protein 4)
- IL17A (interleukin 17A)
- HOXD13 (homeobox D13)
- IL1RN (interleukin 1 receptor antagonist)
- CCR6 (C-C motif chemokine receptor 6)
- GP5 (glycoprotein V platelet)
- IL27 (interleukin 27)
- ADAM10 (ADAM metallopeptidase domain 10)
- ABCB1 (ATP binding cassette subfamily B member 1)
- MBD2 (methyl-CpG binding domain protein 2)
- NR3C1 (nuclear receptor subfamily 3 group C member 1)
- CD19 (CD19 molecule)
- KRT20 (keratin 20)
- CCL2 (C-C motif chemokine ligand 2)
- FCGR3A (Fc gamma receptor IIIa)
- CXCL12 (C-X-C motif chemokine ligand 12)
- IL23R (interleukin 23 receptor)
- FCER1G (Fc epsilon receptor Ig)
- IL10 (interleukin 10)
- GFI1B (growth factor independent 1B transcriptional repressor)
- KIR2DS5 (killer cell immunoglobulin like receptor, two Ig domains and short cytoplasmic tail 5)
- JAK2 (Janus kinase 2)
- VDR (vitamin D receptor)
- TRAF6 (TNF receptor associated factor 6)
- APOH (apolipoprotein H)
- CD86 (CD86 molecule)
- CNR2 (cannabinoid receptor 2)
- PTEN (phosphatase and tensin homolog)
- MYDGF (myeloid derived growth factor)
- IL17D (interleukin 17D)
- GRN (granulin precursor)
- CLEC1B (C-type lectin domain family 1 member B)
- CARD9 (caspase recruitment domain family member 9)
- MRC1 (mannose receptor C-type 1)
- IL16 (interleukin 16)
- TNFAIP3 (TNF alpha induced protein 3)
- LTA (lymphotoxin alpha)
- CD47 (CD47 molecule)
- HIF1A (hypoxia inducible factor 1 subunit alpha)
- TNFRSF13B (TNF receptor superfamily member 13B)
- RHD (Rh blood group D antigen)
- MS4A1 (membrane spanning 4-domains A1)
- STAT1 (signal transducer and activator of transcription 1)
- TCIRG1 (T cell immune regulator 1, ATPase H+ transporting V0 subunit a3)

Set: Autoimmune Thrombocytopenia
Link: https://www.disgenet.org/browser/0/1/0/C0242584
